# SLTM HepG2

Organism: Homo sapiens
Source: ENCODE eCLIP, as collected in the RBP Gene Set Collection v1.0
Content: genes whose RNA carries reproducible eCLIP peaks of the protein in the named cell line

Bound RNAs (335):
ACAP3, ACSF3, ADAP1, ADAT3, AEBP2, AGAP1, AGT, AJUBA, AKT1, ALOX12P2, ANKRD11, ANP32A, ARF1, ARHGAP5, ARID1A, ARID3A, ASB16-AS1, ASPSCR1, ASXL1, ATAD2, ATP11A, ATP9B, BCAN-AS2, BCAR1, BCAR3-AS1,
BMP4, BRD2, BRF1, C1QTNF1-AS1, C20orf204, CA5A, CAPN15, CBX4, CCDC144NL-AS1, CCDC200, CCDC57, CCT6A3P, CDK11B, CDK12, CDR2, CEACAM19, CFLAR, CHID1, CHLSN, CHMP4BP1, CHN2, CMIP, CMTM8, CNNM3, COG8,
COL18A1, COX19, CPNE1, CSNK1D, CSNK1G2, CTBP1, CTDP1, CTDSP1, CTIF, CTTN, CYBA, DAZAP1, DEAF1, DHRSX, DIDO1, DNAJC5, DOK6, DPP9, DRD4, DUSP16, DUSP9, DUXAP8, DUXAP9, DVL1, EEF1D,
EHBP1, EID3, EIPR1, EME2, ENC1, EPPK1, ERF, ERICH1, ESPN, ETFA, FAM20C, FBRSL1, FBXO31, FBXO34, FGFR3, FMNL2, FOXK2, FOXP4, FOXQ1, FTCD, FXN, GABPB1, GABPB1-IT1, GAK, GATA2-AS1,
GATD1-DT, GLUL, GMDS, GNAS, GNB1, GPR135, GPR35, GSE1, HAPSTR1, HDAC4, HEXIM1, HIC2, HNF1A-AS1, HNF4A, HNMT, HNRNPU, HS6ST1, HSF1, IER2, IGF2BP3, IGF2R, IKBKG, ING5, IQSEC1, IRF2BP1,
IRS1, IRX3, JRK, KCTD13, KDM4B, KLHDC4, KRT18P15, L3HYPDH, LAMA5, LIMK2, LINC-PINT, LINC00511, LINC03009, LPCAT1, LRRC37B, LRRC41, LRRC61, MACROD1, MAD1L1, MAFG, MAP3K11, MAPK8IP3, MED16, MEGF6, MGAT4B,
MIF-AS1, MIR17HG, MIR1915HG, MIR4435-2HG, MIR4655, MLXIPL, MNX1, MOB2, MPRIP, MSI2, MSL1, MTA1, MTCL2, MYC, MYO18A, MZF1-AS1, NAA60, NBR2, NCOA2, NDEL1, NEDD4L, NEK6, NEU4, NHSL1, NINL,
NKD1, NME4, NPAS2, NUDCP1, NUMA1, OAZ1, OBSL1, OGFR, PATZ1, PCGF3, PCGF3-AS1, PCNX3, PCSK6, PCYT2, PDCD6, PDCD6-AHRR, PDE4D, PDPR2P, PDXK, PEG13, PEG3, PHF10, PHRF1, PHYKPL, PIEZO1,
PIGZ, PKD1P6, PKD1P6-NPIPP1, PLCXD1, PLEC, PLXNB1, PLXNB2, PMM2, PPP1R26, PPP6R2, PRKAR1A, PRKAR1B, PRKCZ, PRPSAP1, PRR12, PRR5, PRR5-ARHGAP8, PRR7-AS1, PRRC2A, PRRC2B, PTP4A1, PTP4A3, PTPRN2, PURA, PUS1,
PVR, QRICH2, QSOX2, QTGAL, RAB17, RABL6, RAI1, RBM12, RBM12B, RBM15, REPIN1, RER1, RPS6KA3, RPTOR, RRBP1, RRN3P3, RTEL1, RTEL1-TNFRSF6B, RXRA, SACK1H, SATB2, SBNO2, SCAMP4, SEPTIN9, SGSH,
SGTA, SH3BP2, SH3GL1P1, SH3PXD2A, SH3TC1, SHANK2, SHANK3, SHC2, SIRAL2, SKI, SLC16A3, SLC22A23, SLC22A31, SLC25A28, SLC26A1, SLC39A14, SLC66A2, SLC67A1, SLC7A5, SLC9D1, SLCO4A1, SON, SOX12, SP5, SPG7,
SPHK1, SPIRE2, SPON2, SPPL2B, SRCAP, SS18L1, SSTR5-AS1, STK11, STK25, TACC1, TAFA5, TBC1D16, TBC1D22A, TBCD, TBX2-AS1, TCF25, TEX22, TMEM44, TNK2, TNRC18, TNRC6A, TNS3, TOB2, TOR4A, TPD52L2,
TPGS1, TRAPPC12, TRAPPC9, TRIM71, TSC22D1, TSNARE1, TSPAN4, TTYH3, TXNRD1, TYRO3P, U2AF2, UBALD1, UBE2I, UCKL1, ULK1, UPF1, VAV2, WDR27, ZBED1, ZBED10P, ZBED4, ZBTB12, ZBTB7A, ZFHX3, ZFP36L2,
ZFP41, ZFPM1, ZIM2, ZNF217, ZNF503, ZNF646, ZNF768, ZNF775, ZNF865, ZNRF3
